mmu-miR-302c-5p
Mus musculus, DIANA-TarBase v9

Targets supported by HITS-CLIP (4):
Baz1a Prc1 Sephs1 Zfp251
